# Crystal violet

Organism: Homo sapiens
Source: DSigDB
Evidence: approved drug, PubChem bioassay activity

Targets (46):
- ACHE (acetylcholinesterase (Yt blood group)): IC50 5.847 uM
- ADORA2A (adenosine A2a receptor): IC50 3.365 uM
- ADORA3 (adenosine A3 receptor): IC50 4.166 uM
- ADRA1D (adrenoceptor alpha 1D): IC50 1.98 uM
- ADRA2A (adrenoceptor alpha 2A): IC50 0.536 uM
- ADRA2B (adrenoceptor alpha 2B): IC50 1.258 uM
- ADRA2C (adrenoceptor alpha 2C): IC50 1.884 uM
- AHR (aryl hydrocarbon receptor): Potency 2.4213 uM; AhR Potency (uM) 2.7306 uM
- AR (androgen receptor): Ratio Potency (uM) 0.290282 uM; Potency 0.3467 uM; Potency 0.8591 uM; Potency 0.8635 uM
- BLM (BLM RecQ like helicase): Potency 22.3872 uM
- CHRM1 (cholinergic receptor muscarinic 1): IC50 1.095 uM
- CHRM2 (cholinergic receptor muscarinic 2): IC50 1.43 uM
- CHRM3 (cholinergic receptor muscarinic 3): IC50 4.33 uM
- CHRM4 (cholinergic receptor muscarinic 4): IC50 1.005 uM
- CHRM5 (cholinergic receptor muscarinic 5): IC50 0.535 uM
- CYP19A1 (cytochrome P450 family 19 subfamily A member 1): Potency 0.6082 uM; Potency 0.8635 uM; Potency 2.9849 uM
- CYP2D6 (cytochrome P450 family 2 subfamily D member 6 (gene/pseudogene)): IC50 0.8244 uM
- CYP3A4 (cytochrome P450 family 3 subfamily A member 4): IC50 3.6337 uM; Potency 10.0 uM
- DRD1 (dopamine receptor D1): IC50 3.102 uM
- DRD2 (dopamine receptor D2): IC50 3.178 uM
- DRD3 (dopamine receptor D3): IC50 0.831 uM
- EGFR (epidermal growth factor receptor): IC50 0.473 uM
- ESR1 (estrogen receptor 1): Ratio Potency (uM) 0.297324 uM; Potency 2.4213 uM; ER Potency (uM) 2.8777 uM; Potency 3.0748 uM
- FYN (FYN proto-oncogene, Src family tyrosine kinase): IC50 2.148 uM
- GAPDH (glyceraldehyde-3-phosphate dehydrogenase)
- GBA1 (glucosylceramidase beta 1): Potency 3.1623 uM
- HRH2 (histamine receptor H2): IC50 1.155 uM
- HSPB1 (heat shock protein family B (small) member 1): Ratio Potency (uM) 5.4941 uM; Ratio Potency (uM) 12.5864 uM; Ratio Potency (uM) 13.2176 uM
- HTR2A (5-hydroxytryptamine receptor 2A): IC50 2.627 uM
- KCNH2 (potassium voltage-gated channel subfamily H member 2): Potency 12.5893 uM
- MAPK1 (mitogen-activated protein kinase 1): Potency 1.9953 uM; Potency 10.0 uM; Potency 12.5893 uM
- MAPT (microtubule associated protein tau): Potency 0.18 uM; 2nd Test Concentration 0.72 uM; Potency 5.0119 uM; Potency 15.8489 uM
- NFE2L2 (NFE2 like bZIP transcription factor 2): Ratio Potency (uM) 2.00875 uM
- NR1H4 (nuclear receptor subfamily 1 group H member 4): Potency 16.7842 uM
- OPRK1 (opioid receptor kappa 1): IC50 1.54 uM
- OPRM1 (opioid receptor mu 1): IC50 2.145 uM
- PPARG (peroxisome proliferator activated receptor gamma): Ratio Potency (uM) 8.48517 uM; Potency 8.4852 uM; Ratio Potency (uM) 10.9099 uM; Ratio Potency (uM) 10.9622 uM
- RORC (RAR related orphan receptor C): Potency 2.371 uM
- SLC6A3 (solute carrier family 6 member 3): IC50 4.069 uM
- SNCA (synuclein alpha): Potency 0.151461 uM
- TACR2 (tachykinin receptor 2): IC50 1.679 uM
- TDP1 (tyrosyl-DNA phosphodiesterase 1): Potency 0.2311 uM; Potency 0.2661 uM; Potency 0.5174 uM
- THRB (thyroid hormone receptor beta): Potency 28.1838 uM; Potency 100.0 uM
- USP1 (ubiquitin specific peptidase 1): Potency 19.9526 uM; Potency 22.3872 uM
- USP2 (ubiquitin specific peptidase 2): Potency 10.0 uM
- VDR (vitamin D receptor): Potency 31.6228 uM; Potency 39.8107 uM
